Organism: Homo sapiens
Source: Harmonizome dataset HMDB Metabolites of Enzymes
Set type: metabolite
Association: protein-metabolite associations by manual literature curation
Measurement: association by literature curation

Genes (34):
MOGAT2, PNLIPRP2, APOA5, CPT2, P4HB, MOGAT3, PNPLA3, APOB, APOE, PNPLA4, SLC27A1, CPT1A, APOA1, MOGAT1, PNLIPRP1, LIPA, MGLL, DGAT2, LPL, LIPE, CETP, DGAT1, LIPG, PNLIP, APOA4,
CD36, CES1, CPT1B, APOC3, LIPC, CEL, MTTP, PLB1, LIPF

Gene list: TG(24:1(15Z)/18:2(9Z,12Z)/18:2(9Z,12Z))
Link: http://www.hmdb.ca/metabolites/HMDB52158
